GO term: lung saccule development
Species: Macaca mulatta
Database: Gene Ontology annotations
Description: The biological process whose specific outcome is the progression of a lung saccule from an initial condition to its mature state. The lung saccule is the primitive gas exchange portion of the lung composed of type I and type II cells.
Identifier: GO:0060430
Parent terms: is a animal gross anatomical part developmental process; part of lung alveolus development
Child terms with annotated genes: alveolar primary septum development (1)
Aspect: biological process
Evidence codes: IEA electronic annotation

Genes annotated directly (1):
- FGF10 (fibroblast growth factor 10): involved in, IEA

Further genes annotated to more specific terms (1):
- STRA6 (signaling receptor and transporter of retinol STRA6)
